Organism: Homo sapiens
Source: Harmonizome dataset ENCODE Transcription Factor Binding Site Profiles
Set type: transcription factor binding site profile
Association: gene-transcription factor binding site profile associations by binding of transcription factor near transcription start site of gene in cell line
Measurement: transcription factor DNA-binding by ChIP-seq

Genes (2163):
CXCL5, C2CD3, CWC27, CMTM2, DCXR, ACADVL, ARL2-SNX15, ARHGDIA, AMPD3, APBA1, CDH22, DFFB, ESD, ATP10D, BIRC3, EXT2, CT62, ENKD1, ERAP1, BLID, C4orf33, BTBD7, CEMP1, ALKBH3, DNAJC10,
APBB1, B3GNT7, CCDC7, EIF1AY, EXOC5, ADAMTS20, CARD9, BRMS1, ATMIN, CCDC102A, CTSO, CCER1, ERCC4, ADGRB2, COLEC11, CLSPN, DHFR, CEACAM1, FAM131C, CCDC149, AGA, EMILIN1, ODAD3, EFHD1, ANKMY1,
ARHGAP4, DCTPP1, ENPP1, CEP135, ALG8, BASP1, CNTNAP5, C6orf89, CCDC73, BDP1, CRB2, CEP85, CCNYL1, AP1S3, TOGARAM2, CTPS1, CSF3, SIRAL2, DAPK1, BACH2, DNPH1, APOD, BAIAP2L1, C1RL, ATG16L2,
ARG2, DNPEP, DTWD1, CDK3, CHST13, CRNDE, CRACR2A, ABLIM3, EP300, CCDC82, CGB7, C2orf66, CPNE3, CFAP184, CELSR3, C1QL3, ADAMTS7, C19orf25, SAXO5, EIF4A1, CDC7, CBLL1, C1QB, C14orf132, ARHGEF16,
APBB2, AKR1B1, ARHGEF26-AS1, DPYSL5, EMSY, BTF3, CRTC3, DRC1, BYSL, TRAPPC14, CRIPT, ATL3, INTS6L, CAAP1, CFAP206, CD14, DPH7, AGPAT2, ANGEL1, ATP6V0A4, DDX18, CXADR, BTBD18, EIF1B, ATN1,
COMMD1, ELL3, DPAGT1, CLN3, EGR1, COQ6, AP2M1, CHEK1, ENTPD6, BTN3A1, CRCP, BAZ2A, AGBL1, CDC42BPB, ABCD1, MIR646HG, C1R, CHPF2, CSHL1, ADORA2B, BZW1, C16orf86, E2F3, BOLA3-DT, ADA,
CRYM, CEBPA, ABHD18, ARHGEF26, CXorf58, AK9, ASTL, CST9, ASF1A, ESX1, MYG1, BNC2, ADPRM, ENY2, CDH4, AGRN, CPLANE1, TLE5, CA13, CHCHD6, CENPL, CDC37, ENG, ATF1, ENO1-AS1,
ACAD11, CCDC88C, COL26A1, ADAM11, ASPHD1, ANKAR, EHD2, DDX3X, CACHD1, ACOX1, ALDH5A1, CYP1B1, DMAC2L, DPP8, DPP9, C1orf174, CYP7B1, CCNT2, ALDH3A2, EIF4E2, DISP2, BICD1, ACVR1, LINC02870, ATP6V1B2,
ARFGAP2, ANKRD19P, CDIN1, ACTR6, ARHGEF40, ARSK, CTIF, CCDC28B, ELN, AXIN1, DIO3, CDKN2C, DCTD, AHSG, ASIP, ANXA3, DDX10, ADGRB3, EPB41L4B, DNAJB12, CRIM1, POPDC1, BEST4, ATP6V1A, DLX3,
ALDH7A1, BLM, CRIP1, CASP9, ACY1, BOLL, APOBEC3C, POLR1G, CASP8, MINDY4, AASDHPPT, CCL27, CDYL2, CDH24, ARL8B, CAPN1, C15orf40, CENPO, E2F1, CFTR, CLXN, CDCA5, CFLAR-AS1, ARRB2, EFEMP1,
ARL2, ALK, BBIP1, AGPAT5, FAM174B, EIF3I, ARID4B, DEPP1, AK3, ADAM17, ANXA11, ARV1, DMKN, CCDC88B, AEBP1, EEIG2, FAAP100, HOATZ, AGO2, APLN, CCL1, PKD1L1-AS1, CDC73, BAG2, CSK,
CHEK2, DNLZ, DDX46, EOMES, DLEC1, ACRV1, CABP1, ELOVL4, ATAD1, ABCD4, FAM217B, BBS4, CXCL3, VCF2, COX8A, BIRC7, ADCK5, DDAH2, SELENOH, BRAP, ADRA2A, C6orf52, FAM215A, CREM, CLOCK,
BPIFA2, CEP162, CHCHD4, EPO, CSF2, DUSP28, BTN2A1, ANKRD36B, BICD2, RRM2, AQP6, ENTPD7, CATSPERT, COMMD2, BCO2, CCT6A, ACTB, CCDC175, CHST7, CIMIP6, CHRNA1, ABHD5, AP1AR, CLASP2, BIRC2,
BAP1, APOA1, EMC4, ERBB3, BCAS2, CDKN2A-AS1, ATP6V0D1, CD80, ADAM9, VMA22, ANP32E, BRCA1, COL8A1, CETN4P, DUSP12, FAM201A, DNASE1, ACBD3, FAM241B, CMTM8, B3GNT2, BACE2, ACSL3, CYP27B1, C3orf18,
AIG1, EFNB1, DSTN, ARL6, CHRNE, ACO2, ATP6V1G2, DCTN2, CKB, APOE, CFL1P1, BCAS4, BLMH, FAM167B, FAM193B, ANGPTL2, CPT1C, CHST15, BCL2L12, EHBP1L1, CORO1B, COG6, CDS1, DLL4, CIZ1,
EIF4EBP2, CENPF, ALCAM, DLK2, ZNF22-AS1, AP5S1, CARD6, CSTF2, CFAP58, AKT1, ADAMTS9, EWSR1, CDA, AHSA1, C10orf88, CACNB3, ARHGAP22, ADAM28, ATF6, CREBBP, CFAP299, ACTR3, CIAO1, DRD1, DCAF17,
CFAP97D1, ARHGAP20, EXO1, C6orf141, CNTROB, ACTL6A, CMIP, INSYN2B, CLIC3, ABHD3, CLPB, ERICH6, ASF1B, RAB5IF, CRH, ARMCX5-GPRASP2, FAM184A, CNPY2, DIRAS2, AMMECR1L, CC2D1B, CASK, DYNLL1, COQ5, CHMP6,
CD44, AVIL, C4orf46, CMKLR1, EPHB4, DHX29, DTD2, DUS4L, ACTRT3, ECHDC2, CMTR2, BCAP29, CASP10, DECR1, CARS2, FAM117A, EDN2, CATSPERG, ABR, ALPL, CIB2, ENOPH1, EIF2AK3, EVC, DRC2,
ASCC3, CPEB1, DYRK1A, EXOG, ACAT1, TASOR2, ENTPD4, LINC01621, C1RL-AS1, FAF1, DSN1, DEPDC7, ACTR1A, C2orf42, ELOF1, CHCT1, C1orf54, BRAT1, CIMIP2C, EHD4, FIMP1, AATF, DDB2, ATP2B4, CDK8,
DNAJC22, ERCC6L2, EIF4E, ANTXRL, DDX55, ANAPC15, ADAM10, C1orf115, DTX4, ACBD4, CTNNA3, ADAMTS5, CALCB, CCZ1, GRK2, HDHD5, ABHD14B, CCN1, DYDC1, ARID5A, DCLRE1A, CCDC43, AMN1, ECE2, CASP3,
CDNF, EIF3G, C2CD5, CDK5, CCDC150, MACIR, FAM171A2, ACER3, ADAMTS8, BMPR1A, LINC02875, ANXA2R, DNMT3A, CEBPG, CHAF1A, DPYSL3, ERMP1, PGCKA1, B3GLCT, DECR2, DPF2, ADAM23, CACNG7, ACKR3, EFCAB11,
ADRM1, EID2, CXXC1, COG1, FAM228A, CRELD1, CCDC18, DAZAP1, ENDOG, CYFIP2, COL8A2, COA3, CHCHD5, ABCE1, CFAP90, DGKD, ATXN2L, D2HGDH, CABCOCO1, CIDEB, CCDC47, ARL5C, DYNLL2, FAM107A, DBIL5P,
ETV7, ADAMTS1, DDX6, CRBN, ASAP3, ABCC10, CD8A, ARL6IP6, CWF19L2, C3orf52, CACNA1H, CRTC1, ESYT1, MRNIP, CD6, CAPN15, BPGM, CCDC9B, COBLL1, CRADD, AGO1, AMDHD1, CBFB, ABI3BP, CITED4,
CD276, ESRRA, AP3M2, ABHD14A, CCNF, EXT1, DPP3, ABTB3, DET1, BSCL2, AFG3L2, AAA1, EEF2, AXIN2, DHX35, CHDH, TEX55, CHRNA5, C1orf220, A2ML1, AVPI1, ATG16L1, GON7, ATP7B, ATCAY,
ATXN2, CEP126, CEACAM3, CDRT15P3, CCDC42, CD209, CHRNA3, CENPM, ANAPC7, FAM162A, FAM149A, F2R, CDK13, AMZ1, ZFTA, C1orf35, ENC1, COL1A1, BORCS6, ARPC5, ARMC1, APOL5, AFF1, FADS3, ADGRA3,
ANAPC5, ASAP1-IT1, ASL, DYSF, EEF2K, CCDC88A, CKLF, CHRNB4, ARSI, ARHGEF12, DHX36, CHD1L, ENOX1, CERS1, MUCL3, CAGE1, DBF4, EMX2OS, CCDC71L, CHMP5, CCDC124, FAM124A, ADCK1, BBS5, ARSB,
CD300LG, CHST2, ABHD8, CHRAC1, CD83, CEACAM5, C12orf71, ABCA8, ALS2CL, CCDC144A, ACP2, AANAT, AP5M1, AURKAIP1, ERVK13-1, B9D1, CDK5RAP1, ATAD2B, CNTNAP1, APLF, COPS5, DIAPH1, CHST12, ERP29, ADAMTS9-AS2,
COMTD1, CLCN2, ARHGAP5-AS1, CPNE1, CASKIN1, ACBD6, CFAP77, C2orf81, VCF1, DDX20, DNTTIP1, AQP3, EID2B, C20orf96, ODAPH, EXTL3, ARVCF, DES, CSRP2, EPDR1, ASRGL1, COL6A2, CLDN3, DRD4, COPS4,
AKR7A2P1, CCDC83, CTNNA1, ALDH1L2, CSMD3, CDK18, CDV3, DHRS13, BGN, ALKBH1, BICDL1, LINC03040, ARPP19, AKAP5, ALG3, EPAS1, APOO, DENND2C, EPC2, CBLN2, CIMIP5, DCP1B, CSNK1A1, ANTKMT, ANKIB1,
CCDC6, EGLN2, F13B, CDC25B, DCLRE1C, ACTL9, ZBED11, ELMO1, NKAPD1, ATP8B3, CREBZF, CFAP126, DYNC1LI2, CDK17, ATOSB, DCTN1, BCAR3, AIPL1, NALF2, EFCAB12, EIF2A, CMC2, DEPDC1B, DPY19L1, AGBL3,
AADACL4, ASAH1, ADRA1A, ENDOD1, EPHA7, AZIN1, COL5A1, DPY30, ARHGAP26, ANXA4, ADAM30, CCNDBP1, EXPH5, DZIP1L, AGFG1, AQP7, CPAP, CNKSR3, C20orf203, TAFA2, ABITRAM, CDAN1, ATXN7L3B, VPS35L, CCNK,
CCT2, NCBP3, ATG101, ODAD1, BCRP2, FSAF1, ATP6V1D, COG2, AFMID, CREB5, ATP6V1C1, BANK1, BLOC1S3, DISP1, PHETA2, A4GALT, ELL, SLIRP-OT1, ANKS6, CIRBP-AS1, CPED1, ADAMTS4, AMIGO2, CRY2, GPAT4,
ACOT11, CDH12, DENND3, CDCA7L, C11orf86, ANTXR2, EIF4H, DARS2, AP1G2, BAG3, DPEP3, CCL8, CERK, AFAP1L2, CCDC180, CUX1, ERBB2, ATP1B3, CCNA2, STMP1, DLAT, TSPOAP1, EARS2, CALB1, CATSPERD,
ANKRD52, EIF2B5, CFAP418, DUSP10, CHMP1A, ARPC3, CISD3, EPB41L4A-AS1, CCDC110, DNAAF1, DDX11, COX11, DHRS4-AS1, CCDC59, DCLK3, BICDL3P, BCL7C, ADORA1, DOCK5, ACE, FHIP2A, EFEMP2, CAPG, CLASRP, DHX34,
BCAP31, DRC8, CFAP276, DHRS4, ATXN7L3, CLCNKB, CCKBR, CADPS2, CDC42SE1, EI24, CDC20B, ADAMTS3, CORO7-PAM16, COL16A1, DACT3, RETREG2, CNTN5, AARS2, CUEDC2, EOLA2, CTDSPL2, CARD16, EPC1, DEPDC4, YJU2,
CHD5, FADS2, FAM114A1, BHLHA9, ELF5, BCR, CDK5RAP3, EDN1, CTNND1, FAM204A, CEBPD, BTD, CCZ1B, BRD4, COG8, C1S, C12orf56, C1orf56, ACER2, ADAM12, C11orf24, CNN3, BECN1, CBX2, EMID1,
CD38, DHX8, ADM5, EEA1, C1orf52, EPPIN, BLOC1S2, AADAT, HROB, CRIP3, ATF7IP, CAPZA2, CFAP210, EPOR, ANKRD31, CCR5, CSNK2A2, CUL4A, ACSS2, CREB3L2, DNAJC15, C1orf141, CDC42EP2, BBS12, ANXA7,
ACSM1, UQCC4, ADAMTS17, CDK14, MAIP1, DCAF5, TIMCC, ESR1, COL11A1, ATOH7, CCN2, ALG5, CPSF1, ASB8, DLL3, FAHD2A, ABCA7, CENPV, IL40, EPGN, ACOT13, AHNAK, DYNC1H1, ATXN7L1, ANKRD46,
CAMTA2, ARMCX5, DYNC2H1, DUSP2, CARS1, FAM162B, ECEL1, ARSA, CENPN, ANKRD2, BNIP3L, EIF3F, EFCAB13, ERBIN, ATXN1, TRMO, ANKRD20A2P, CNST, SOFU1, ALDOC, BPTF, TMEM267, AAMDC, CPT2, ACOT12,
CCNP, DIPK2A, ANKK1, CCDC127, CLMP, DDIT4, CARM1, CACNA1S, CRABP2, C8orf58, CHD3, COL6A4P1, SLF1, CES3, ESR2, ANKRD18B, CTBP2, BACC1, ANKRD6, ACAA1, DNAJB8-AS1, ADAM32, CDKN1C, ETS2, CALB2,
CREB1, CCNB2, DUSP3, YWHAH-AS1, AVPR1A, AGTRAP, DOC2GP, ABCA2, ACTR1B, ARAF, BIVM, ASXL2, CAPN10, DDX60L, DMD, CPNE8, C1orf210, CTTNBP2NL, CETN3, DEPDC1, CMAHP, CCT3, COQ10B, CHD6, BTG3,
DGAT1, CARHSP1, CSGALNACT2, ARHGAP12, BRF2, ACSL5, ERI2, ANAPC1, CORO1C, AGAP1, CDK10, CCND1, CAP1, EXOSC1, RTL10, ELP3, BUB1, FAM227B, CILP, CDRT7, DYRK3, ASAP1, CA11, ATP6V0E2, CNOT6L,
BNIP1, DDHD1, ARRB1, CTTNBP2, DIRC3, CXCR5, ADAMTSL5, ATP7A, CPS1-IT1, MEIOC, ERLIN2, C16orf95, CDKN2A, FAM220A, EYA1, CDC37L1, EPRS1, DAD1, APOC1, ABCB8, EPHB2, ARHGEF2, COX20, ARTN, ARID5B,
EFNA4, ABCB7, ATP13A1, ACTA2, B2M, ELFN1, CSDE1, CCDC38, C20orf141, COL1A2, EPM2AIP1, CTHRC1, CDH11, COX6C, CLEC14A, ANKRD50, MIR1915HG, DSTYK, C12orf42, RBIS, ETFDH, ASAP2, DIP2B, ACVR1C, ADAMTS12,
BOD1, ARB2A, C1orf50, ACP3, CCP110, CRKL, CACNA2D1, COLCA1, ARL6IP1, ANKRD11, ODR4, CCDC178, ALG11, BACE1, ARID4A, ATE1, BTBD16, CLDN1, ACCS, ATM, DOCK9, EIF2S3, ANKRD10, DPH1, AXDND1,
CYP20A1, EIF2B4, DYDC2, CXCL1, AMFR, CEBPE, DEFB121, CTDSPL, BRD7, CLTB, STUM, AIP, CD82, CH25H, COA1, DNAAF2, AMIGO3, ELMO3, COL22A1, ANKRD45, DRD3, BRPF1, TMEM121B, CA2, CYP26A1,
DDIT3, ANP32B, PIERCE1, CYTH4, RETREG3, CACYBP, BDNF, FYB2, CDC40, ELOVL2, BANP, CDC42EP1, DCC, ARHGAP10, EPHA6, EGFEM1P, EPHA5, CEACAM8, EPHA1, AKAP8L, EEF1E1-BLOC1S5, BMI1, CYB5R4, COG3, ABTB2,
ACHE, COL5A2, ESCO1, DNAJA4, ATP5ME, CPEB3, ANKRD13B, CRY1, ERCC6, BUB3, ADAMTS10, ABCA15P, ADRB3, ADIRF, AZGP1P1, CEP57L1, DPH2, COPS7B, C17orf58, DLC1, BHMT, DKK1, ANAPC10, C11orf71, CLTA,
EDAR, CCDC163, COL19A1, ERC1, ARPC4-TTLL3, CES4A, ACBD7, FABP5, BCL2L1, CDC42BPG, ACTR8, COX15, EIF3J, DLG4, ELFN2, ECEL1P2, ADISSP, DDX23, C11orf16, CD55, EPB41L2, ARL2BP, ARMCX6, CDS2, ACTN1,
EID1, CFAP161, FAM194C, CBL, EPHX1, ARMH1, CSRNP3, BIN1, AIRIM, CLEC11A, S1PR3, PABIR1, EML3, AP4B1, CYB561, CDH3, FAM171B, CDC42SE2, SMIM29, DAPK3, CCDC90B, CREB3L4, APOBEC1, ANKRD39, EPHX3,
ATP9B, ADAMTS16, CCNJ, TRIR, IFT38, C17orf75, CATSPER4, EML5, AAK1, CELSR1, ARL3, ATP5MG, ENO1, ALG10B, FAM111A, C9orf40, C1QC, BTC, ATF4, CHPF, FAM151B, CORIN, CLNS1A, FAM107B, C21orf58,
CARNMT1, CDKN3, BDH2, SPACDR, ELOVL1, C8orf82, C21orf91, ERN1, AHCYL1, MTNAP1, CDC42EP4, DDR2, CFL1, DDX42, CBY3, CCDC63, BCAM, FAM161B, ANKRD30BL, EPM2A, CYP51A1, DMAC2, ARPC1A, ARHGEF17, DBNDD1,
CTRL, DDX52, AP3M1, ADSL, CASP6, AFAP1, ATP6V0A1, CALU, NIBAN2, TEDC1, ATP6V0E1, ADAMTS15, FAM193A, ECI1, CMPK1, C9orf163, CCT6A3P, AHCY, CLDN23, CIART, CENPA, DMXL2, DTWD2, C8G, CD200,
BHLHE41, ALG1L1P, DUSP14, ACVR2A, ALDH16A1, ADCY5, EIF2S2, ARIH2, ALDH1B1, COMMD7, ARFRP1, CENPS-CORT, CFLAR, DLX1, TMEM266, EIF2S1, CREG2, DDOST, PCOTH, ARF6, ANXA5, ALG13, EIF2D, C3orf49, INAVA,
CRYZ, CCDC184, DEK, FAM171A1, EPB41L4A, DGAT2, EXOSC8, CTPS2, CCNB1IP1, COL20A1, COXFA4L3, CLIC6, DLEU2, EPHX4, C6orf120, CMPK2, ADSS1, AGBL5, CDKL4, CGB2, ATP8B2, CNNM4, DNER, DAPK2, CITED2,
ADRA2B, CPZ, FAM186A, ARHGAP21, ENDOV, ALOXE3, CD160, ABHD17C, ACAP3, BTBD1, ARPC4, ADAMTS19, DUSP23, AQR, EIF4G2, CGB1, CDK2AP1, HYCC2, EDIL3, CDCA4, CHRM1, ARHGAP5, CHMP4A, CSRP1, ALG9,
CNTNAP2, ECHDC1, EIF5B, CEP104, FAM161A, CHD2, C1GALT1, ARF4, POU2AF3, DIRAS3, CCR10, AKR1C2, ANKRD53, AJAP1, APOBEC3F, COPZ1, CMTM4, CEMIP, ANXA2P2, DUSP16, DCAF6, CFAP68, EIF1AD, DGKA, CFAP69,
CCDC174, DHODH, CALCRL, ANGPTL5, FAM222B, ADK, ALDH3B1, COMMD6, ASB6, AJUBA, EAF1, LINC02908, FAM156A, FHIP1A, DUSP13B, DENND1C, FADS1, COQ2, CYP46A1, COG5, WHRN, DAAM1, OTULINL, CRK, ATG2A,
CLYBL, ETV6, EXD1, LINC02913, AIF1L, C19orf12, CCDC144NL, BCOR, CYBRD1, CCPG1, CTXN1, CCDC137, C5orf34, EIF3D, AKAP12, GASK1B, ARSJ, EPHA2, CDK20, CHP1, EEF1D, CYP3A7, ERAL1, ATP6V0CP3, CKLF-CMTM1,
BATF2, COL14A1, CYP4V2, E2F2, CAMTA1, EIF4A3, ACYP2, CLEC12B, CDCA8, INSYN2A, DLEU1, FAM225B, ESS2, ACOT7, CXXC5, ARHGAP42, CALHM2, CACNA1C, ATP6V1G1, ADAMTS2, DUSP19, CAPN7, DHRS7, BMP1, COPZ2,
CCDC97, CCDC117, DUSP11, DMPK, COX7A2L, ACBD5, DSEL, CKAP4, CSAD, DMC1, ANO6, KNL1, INTS15, DNAH11, DCAF15, COQ4, ATAD2, ARK2N, C14orf119, COPS8, AFP, DCAF13, BMAL1, FAM177A1, CNOT11,
CCNL2, ASGR1, DBP, DVL1, BCL6B, ERP27, ABCA1, ANKRD18DP, C1QL1, ABCC5, CPNE2, ELP6, EVC2, DPYD, ANGPTL4, MIX23, FAM221A, DCAF10, DAAM2, ADAMTSL4, BCL2, AAAS, ANAPC2, ATG13, CREB3L1,
ANKH, CLIC4, F3, EFNA5, DPF3, COL21A1, BATF3, EBF2, ATRNL1, EPHA4, B3GAT2, NAXD, CRLF3, UTP25, CALM2, DDI2, ARL4C, ADAMTS14, ERMARD, CNPPD1, ART4, AFTPH, CNIH1, CSH2, CCDC39,
ACSF2, B3GALNT2, ATP5F1E, EVA1C, COL4A1, EXOSC4, COX6A1, CTSA, APBA2, DENND4B, CDC14A, F11R, CERCAM, DMAP1, ESPN, CNOT4, C1orf21, CYS1, DCLRE1B, ERCC5, DNAJC21, ABCA3, DNAJC24, BDNF-AS, BCLAF1,
CST1, ELL2, BOLA3, AP4E1, DTD1, ERMN, DNAJB14, ANO9, CXCR4, FAM199X, ASB9P1, FAM20C, ARPC5L, BTN2A2, DTL, BLOC1S5-TXNDC5, ADAMTSL2, BTN2A3P, CCDC69, ASNSD1, CCDC107, CLCF1, ALG10, ARMC2, ATP5PB,
EPHB6, DZIP3, ECI2, EFR3B, BCL11A, ADRA1D, CEP57, B4GALT4, COL27A1, APBA3, ATP5F1D, COL23A1, BCL9, AGMAT, DEF8, CRYBB2P1, CHD9, EMC1, COX14, ANO3, ALG2, ALAD, BLOC1S5, DCTN6, CBX6,
DOK2, BMPER, FABP6, DOP1A, DGCR6, APRT, DNAJA2, FAM111B, APMAP, ERGIC1, ARMC5, CD2AP, CALR, DUSP7, ATP6V0B, CELF1, CAB39, UQCC6, EMX2, DNAH7, CLDN2, DNAJB2, CPE, ANG, CARINH,
BRAF, ABCB10, ALKBH5, APOM, ARL15, ELK4, DNMBP, CFP, CPNE7, ATP5PF, FAM167A, F10, SGF29, DENND6B, ADCY4, CRYBG1, EGR3, EIF4EBP1, BAG1, CCR1, CUTA, TASOR, CAMKK2, DEF6, CD22,
C9orf50, ATP5MC2, AGMO, EMC9, DDX21, ARFIP1, ATP5MC3, ELF3, CRISPLD1, ABT1, ELAVL3, DUSP5, CEBPB, CEACAM6, CHGB, CCBE1, ADGRG3, CHCHD10, EPCIP-AS1, DALRD3, CPA1, ANKRD18A, ABHD14A-ACY1, ARIH2OS, ALDH1A2,
DACT1, ADGRE2, CECR3, ANKRD34A, CA14, CASKIN2, AZI2, CLCN3, DNAAF3, CDK9, ATP6V1F, ANKRD36, CORO2B, CHSY1, CCDC122, CTNNBL1, COL4A2, DGKH, ADPGK, CCNE2, DUSP1, ARAP1, ATL1, AOC2, CDC34,
API5, ADM, DHRS4L1, FAF2, ACOT2, APOB, DLX2, DNM1, CCDC66, LTAP1, ZFTRAF1, CAMK1D, ACOX2, BMP2K, ANKRD20A1, AASS, REX1BD, CASP7, BEND3, CGRRF1, B3GALT4, EYA4, CYB5D1, BRD8, CPNE4,
CUTC, DUSP4, CHUK, BAK1, CHSY3, ANGPT1, ELOVL7, CDC26, CABLES2, BRWD3, CCDC142, C1QL4, TCIM, E4F1, CCDC85A, DYNC1I2, EHD1, GOLM2, AP4M1, CLIP1, CHMP4C, DMTN, APOA5, CEP19, RTL8A,
ARHGAP29, CYC1, FAM177B, ALKBH2, CCDC85B, DHX9, CNNM2, ANKRD20A3P, BNIP2, C17orf100, POPDC1-AS1, COL13A1, EPHB1, EGR2, BEND6, EVI5L, BBS1, LINC02872, CENPC, EIF1, DCUN1D4, DDX47, CAST, CAV1, CNEP1R1,
AKAP1, EPB42, EMC6, CC2D2B, BRPF3, ANKFY1, CATIP, AGTPBP1, CUL5, ANTXR1, CKS1B, CXorf66, CLGN, CDH2, CFAP95, DNAH10, BAMBI, EYA3, ASIC1, EEF1E1, EXOSC6, CHPT1, COX7B, DOCK6, ARHGAP11B,
CPEB2, BOD1L1, BTG1, DEAF1, B3GALT6, BARX2, CCDC87, CCDC40, ABI1, CHMP1B, CENPH, CYP26C1, ENTREP2, EIF5, CCDC148, BMF, CASP2, MTRES1, APAF1, CLU, CDC42, CD274, CCDC68, CFAP20, CEP95,
EPN1, B4GALT6, COPA, CCNT1, AQP11, ACIN1, CTCF, COL9A2, LINC02210, CHST11, CSTF3, CTU1, CNPY1, DNAJC16, CAPN5, ANK3, BMPR2, INKA1, CPN2, MISO1, EWSAT1, ALOX12P2, DDX5, EFNB2, HIKESHI,
CLDN11, CDC14B, AAMP, ETV1, DCAF12, ESRP1, CAMLG, EPS8, FAM241A, CYTH3, RIGI, ATP2A2, CDC42BPA, ABHD4, BLVRB, CCNI2, ENOSF1, CTR9, CPNE5, XTBD1, DLG3, BMPR1B, ADAM15, DEFB132, DRC12,
EHD3, CAB39L, CDR2L, DNM2, AJM1, COIL, DAGLA, AP2A2, EXOSC2, COQ10A, CDC20, EXD3, ESPL1, CHRM5, FAM133B, DUSP18, MIDEAS, KCNJ5-AS1, ATXN3, CDIPT, CLSTN2, INKA2, CDH23, F5, CADM1,
DKKL1, CEP350, CFAP52, CNTFR, ARIH1, ANKRD9, BCL11B, CLUHP3, BTBD17, DDAH1, ARMC12, ECSIT, CYB5A, B4GALT7, CIROZ, EZH1, CHAC2, CYB561D1, BCL2L13, CBR4, BRI3BP, APOL2, ALDH9A1, AOX1, BTBD19,
CXCL2, LINC02716, ABCF2, CMTM3, ABHD6, NIBAN1, APLP2, BCAT1, COMMD8, COL12A1, ABHD13, CALCA, ARF5, EIF2B2, DAB2, ERLIN1, CNOT8, CENPS, ANKLE2, ARL4A, ACTG1, BPI, CASS4, CTH, ARHGAP40,
DYRK2, CDKN2AIP, CASC2, CHRND, DCDC1, PRMT2IP, EML6, CCDC15, EOGT, CCDC144BP, ALKBH8, DEPTOR, ADNP, EPPIN-WFDC6, CMSS1, CAND1, CELF5, C3orf36, C2CD4A, CEP120, CHLSN, ABHD15, CAPSL, EAF2, HYCC1,
CD164, DNAJC11, FAM222A, DDIAS, CNTD1, C8orf34, EDEM2, B4GALT3, CCDC144CP, EIF4ENIF1, EPN3, DENR, BHLHE40, ACAD10, EME2, CLUL1, FAM225A, ATP9A, BBOX1, AP3B1, CAPRIN2, CYB5R1, DUT, EXOSC3, CARD8,
CNNM3, ATOSA, CXCL12, CYTL1, F2RL1, DYNC1LI1, ABCC4, DRG2, APOL4, CDKN2B-AS1, ARRDC3, CDON, CD58, DESI2, EIF4EBP3, CSPP1, CEP70, EMP2, ATP1B1, NALF1, ESAM, EMC2, BBS10, CDKN2B, DHTKD1,
ATP5MJ, AKR1B15, CCR7, CADM2, CFAP410, CORO2A, CEP152, ARID1B, B4GALNT1, EXOC8, ACTL8, CIB1, FAM20A, ARHGAP24, ARHGEF1, CLDN6, CCDC171, C5orf15, CTSL, CDH9, FAM216A, CCDC80, SPMIP4, CENATAC, CD72,
ASNS, BANF1, ADRA1B, CISH, CNOT10, ARF3, ARHGAP27, ANGPT2, ARHGEF39, DNAAF9, ACTL10, CORO7, CDADC1, ACSS1, DEFB123, C1QTNF1, ADCY1, CASD1, ESM1, ABCA17P, ADPRS, BCS1L, TAFA3, CCS, CMTM7,
C12orf57, CENPB, FMC1, CYSTM1, CAD, CAMK2D, ETFB, ESYT2, ELMOD2, VPS50, CYREN, EFCAB10, EXOC7, ALMS1, CDH13, VSIR, CSNK1G1, DKK2, CIRBP, DDX60, BNIP3, EPHA10, CDX1, ARID2, DAB1,
EPHB3, ANKLE1, APP, ATL2, ADSS2, CBX4, ADAMTS6, C1QBP, ANKRD17, CREBRF, CGNL1, ALPK3, AIMP2

Gene set: CTCF_choroid plexus epithelial cell_hg19_2
